GO term: cell adhesion mediator activity
Species: Mus musculus
Database: Gene Ontology annotations
Description: The binding by a cell-adhesion protein on a cell surface to an adhesion molecule on another cell surface or an external substrate, to mediate adhesion of the cell to the external substrate or to another cell.
Identifier: GO:0098631
Synonyms: cell adhesion molecule; protein binding involved in cell adhesion
Parent terms: is a cell adhesion molecule binding
Child terms with annotated genes: cell adhesion receptor activity (14); laminin receptor activity (3); cell-cell adhesion mediator activity (48); cell-matrix adhesion mediator activity (11)
Aspect: molecular function
Evidence codes: IBA biological aspect of ancestor; IDA direct assay; IEA electronic annotation; IMP mutant phenotype; ISO sequence orthology; ISS sequence or structural similarity

Genes annotated directly (17):
- Vcam1 (vascular cell adhesion molecule 1): enables, IBA; ISO
- Hmcn1 (hemicentin 1): enables, IBA
- Nectin1 (nectin cell adhesion molecule 1): enables, IDA (has input Nectin3; part of heterophilic cell-cell adhesion; occurs in plasma membrane; occurs in auditory hair cell) PMID:21798896; ISS; IBA; IEA; 1 more
- Cntn2 (contactin 2): enables, IMP (part of regulation of cell morphogenesis) PMID:18650339
- Mip (major intrinsic protein of lens fiber): enables, ISS; IEA; ISO
- Nlgn4l (neuroligin 4-like): enables, ISS; ISO
- Cdh1 (cadherin 1): enables, ISO
- Adgrl3 (adhesion G protein-coupled receptor L3): enables, IDA (has input Flrt3; part of excitatory synapse assembly; occurs in postsynaptic membrane) PMID:30792275; IDA (has input UniProtKB:Q9WTS5; part of excitatory synapse assembly; occurs in postsynaptic membrane) PMID:30792275; IDA (occurs in postsynaptic membrane) PMID:38233523
- Nectin4 (nectin cell adhesion molecule 4): enables, IBA
- Lama5 (laminin, alpha 5): enables, ISO
- Nlgn2 (neuroligin 2): enables, ISO; IEA
- Tmigd1 (transmembrane and immunoglobulin domain containing 1): enables, IDA (part of cell-cell adhesion; occurs in cell surface) PMID:26342724; IDA PMID:33129760
- Mmrn1 (multimerin 1): enables, IMP (part of platelet aggregation) PMID:33179420
- Ninj1 (ninjurin 1): enables, IDA PMID:24347169; IDA PMID:24917672; ISO
- Nectin3 (nectin cell adhesion molecule 3): enables, IDA (has input Nectin1; part of heterophilic cell-cell adhesion; occurs in plasma membrane; occurs in auditory epithelial supporting cell) PMID:21798896; IBA
- Nlgn3 (neuroligin 3): enables, IMP PMID:37865312
- Nlgn1 (neuroligin 1): enables, ISS; ISO

Further genes annotated to more specific terms (72):
- Bcam (basal cell adhesion molecule)
- Bsg (basigin)
- Cd200 (CD200 molecule)
- Cd200l1 (CD200 molecule like 1)
- Cd200l2 (CD200 molecule like 2)
- Cd200r1 (CD200 receptor 1)
- Cd209a (CD209a antigen)
- Cd209b (CD209b antigen)
- Cd209c (CD209c antigen)
- Cd209d (CD209d antigen)
- Cd209e (CD209e antigen)
- Cd47 (CD47 antigen (Rh-related antigen, integrin-associated signal transducer))
- Cdh5 (cadherin 5)
- Cdh9 (cadherin 9)
- Cldn19 (claudin 19)
- Cldn3 (claudin 3)
- Cldn6 (claudin 6)
- Cldn9 (claudin 9)
- Clstn1 (calsyntenin 1)
- Clstn2 (calsyntenin 2)
- Clstn3 (calsyntenin 3)
- Cntn1 (contactin 1)
- Cntn5 (contactin 5)
- Cntn6 (contactin 6)
- Ctnnd1 (catenin delta 1)
- Cttn (cortactin)
- Cxadr (coxsackie virus and adenovirus receptor)
- Dag1 (dystroglycan 1)
- Dscam (DS cell adhesion molecule)
- Dscaml1 (DS cell adhesion molecule like 1)
- Emb (embigin)
- Emilin1 (elastin microfibril interfacer 1)
- Epcam (epithelial cell adhesion molecule)
- Esam (endothelial cell-specific adhesion molecule)
- Gldn (gliomedin)
- Igsf9 (immunoglobulin superfamily, member 9)
- Itga1 (integrin alpha 1)
- Itga10 (integrin, alpha 10)
- Itga11 (integrin alpha 11)
- Itga2 (integrin alpha 2)
- Itga2b (integrin alpha 2b)
- Itga9 (integrin alpha 9)
- Itgad (integrin, alpha D)
- Itgal (integrin alpha L)
- Itgam (integrin alpha M)
- Itgax (integrin alpha X)
- Itgb1 (integrin beta 1 (fibronectin receptor beta))
- Itgb2 (integrin beta 2)
- Itgb2l (integrin beta 2-like)
- Itgb3 (integrin beta 3)
- Izumo1 (izumo sperm-egg fusion 1)
- Jam3 (junction adhesion molecule 3)
- Lrrc4 (leucine rich repeat containing 4)
- Lrrc4b (leucine rich repeat containing 4B)
- Lrrc4c (leucine rich repeat containing 4C)
- Madcam1 (mucosal vascular addressin cell adhesion molecule 1)
- Myot (myotilin)
- Mypn (myopalladin)
- Nexn (nexilin)
- Nfasc (neurofascin)
- Ninj2 (ninjurin 2)
- Nptn (neuroplastin)
- Nrcam (neuronal cell adhesion molecule)
- Ntng1 (netrin G1)
- Plaur (plasminogen activator, urokinase receptor)
- Plxnb3 (plexin B3)
- Ppp1ca (protein phosphatase 1 catalytic subunit alpha)
- Prtg (protogenin)
- Rpsa (ribosomal protein SA)
- Sirpa (signal-regulatory protein alpha)
- Svep1 (sushi, von Willebrand factor type A, EGF and pentraxin domain containing 1)
- Vtn (vitronectin)
